detoxification
Xenopus laevis, Gene Ontology annotations

Any process that reduces or removes the toxicity of a toxic substance. These may include transport of the toxic substance away from sensitive areas and to compartments or complexes whose purpose is sequestration of the toxic substance.

Identifier: GO:0098754
Parent terms: is a biological_process; part of response to toxic substance
Child terms with annotated genes: cellular detoxification (12); xenobiotic detoxification by transmembrane export across the plasma membrane (2)
Aspect: biological process
Evidence codes: IEA electronic annotation

Genes annotated directly (2):
- abcg2.L (ATP binding cassette subfamily G member 2 (Junior blood group) L homeolog): acts upstream of or within, IEA
- abcg2.S (ATP binding cassette subfamily G member 2 (Junior blood group) S homeolog): acts upstream of or within, IEA

Further genes annotated to more specific terms (14):
hagh.L pnkd.L haghl.S akr1a1.L slc47a2.S esd.S hagh.S pnkd.S slc47a1.L prdx6.S adh5.L mapda.L esd.L prdx6.L
